Disease: 3-hydroxy-3-methylglutaryl-CoA synthase deficiency
Species: Homo sapiens
Database: GenCC gene-disease validity submissions
Identifier: MONDO:0011614

Genes (1):
- HMGCS2 (3-hydroxy-3-methylglutaryl-CoA synthase 2): definitive (autosomal recessive, ClinGen) PMID:7851882 PMID:11228257; strong (autosomal recessive, Labcorp Genetics (formerly Invitae)) PMID:11228257 PMID:12072887; supportive (autosomal recessive, Orphanet) PMID:11479731 PMID:23751782; definitive (autosomal recessive, G2P) PMID:9337379 PMID:9727719; 1 more
